Gene list: mdc1
Organism: Homo sapiens
Source: Harmonizome dataset GeneRIF Biological Term Annotations
Set type: biological term
Association: gene-biological term associations from literature-supported statements describing functions of genes
Measurement: association by literature curation
mediator of DNA-damage checkpoint 1. The protein encoded by this gene contains an N-terminal forkhead domain, two BRCA1 C-terminal (BRCT) motifs and a central domain with 13 repetitions of an approximately 41-amino acid sequence. The encoded protein is required to activate the intra-S phase and G2/M phase cell cycle checkpoints in response to DNA damage. This nuclear protein interacts with phosphorylated histone H2AX near sites of DNA double-strand breaks through its BRCT motifs, and facilitates recruitment of the ATM kinase and meiotic recombination 11 protein complex to DNA damage foci. [provided by RefSeq, Jul 2008] (NCBI Entrez Gene Database, 9656)

Genes (26):
- CBX3 (chromobox 3)
- PALB2 (partner and localizer of BRCA2)
- TP53BP1 (tumor protein p53 binding protein 1)
- FANCC (FA complementation group C)
- ATM (ATM serine/threonine kinase)
- PRKDC (protein kinase, DNA-activated, catalytic subunit)
- TP53 (tumor protein p53)
- ATR (ATR checkpoint kinase)
- RAG1 (recombination activating 1)
- CHEK2 (checkpoint kinase 2)
- NIPBL (NIPBL cohesin loading factor)
- RNF168 (ring finger protein 168)
- MCPH1 (microcephalin 1)
- RAD52 (RAD52 DNA repair protein)
- CSNK2B (casein kinase 2 beta)
- UBE2N (ubiquitin conjugating enzyme E2 N)
- NBN (nibrin)
- TOPBP1 (DNA topoisomerase II binding protein 1)
- CDC27 (cell division cycle 27)
- UIMC1 (ubiquitin interaction motif containing 1)
- BRCA1 (BRCA1 DNA repair associated)
- H2AX (H2A.X variant histone)
- MDC1 (mediator of DNA damage checkpoint 1)
- BRCA2 (BRCA2 DNA repair associated)
- RNF8 (ring finger protein 8)
- RAD51 (RAD51 recombinase)
